cardioblast migration
Homo sapiens, Harmonizome dataset GO Biological Process Annotations 2025

The orderly movement of a cardiac progenitor cell to form the heart field. Cardiac progenitor cells are non-terminally differentiated, mesoderm-derived cells that are committed to differentiate into cells of the heart. A cardioblast is a cardiac precursor cell. It is a cell that has been committed to a cardiac fate, but will undergo more cell division rather than terminally differentiating. (Gene Ontology, GO_0003260)

Link: http://amigo.geneontology.org/amigo/term/GO:0003260
Set type: biological process
Association: gene-biological process associations from curated gene annotations
Measurement: association by literature curation

Genes (1):
MESP1
